GO term: Golgi cis cisterna
Species: Schizosaccharomyces pombe
Database: Gene Ontology annotations
Description: The Golgi cisterna closest to the endoplasmic reticulum; the first processing compartment through which proteins pass after export from the ER.
Identifier: GO:0000137
Synonyms: Golgi apparatus cis cisterna
Parent terms: is a Golgi cisterna
Child terms with annotated genes: mannan polymerase complex (5); Golgi cis cisterna membrane (1)
Aspect: cellular component
Evidence codes: IBA biological aspect of ancestor; IDA direct assay

Genes annotated directly (2):
- sec72 (Sec7 domain-containing protein sec72): is active in, IDA (existence overlaps mitotic interphase) PMID:18184749
- got1 (transport protein Got1): is active in, IBA

Further genes annotated to more specific terms (6):
- anp1 (mannan polymerase I complex subunit Anp1)
- cis4 (Golgi zinc importer, CDF family, Cis4)
- gma12 (Golgi alpha-1,2-galactosyltransferase Gma12)
- gmh4 (alpha-1,2-galactosyltransferase Gmh4)
- mnn9 (mannan polymerase complex subunit Mnn9)
- och1 (Golgi alpha-1,6-mannosyltransferase Och1)
